# autosomal dominant Robinow syndrome 2

Organism: Rattus norvegicus
Source: Alliance of Genome Resources disease annotations
Evidence codes: IEA electronic annotation

A Robinow syndrome characterized by autosomal dominant inheritance of mesomelic limb shortening, genital hypoplasia, and distinctive facial features that has material basis in heterozygous mutation in the DVL1 gene on chromosome 1p36.

Associated genes (1):
- Dvl1 (dishevelled segment polarity protein 1): implicated via orthology, IEA based on DVL1 (Hsa)

Identifier: DOID:0060765
Synonyms: DRS2; DVL1-RELATED CONDITION
Parent terms: is a autosomal dominant disease; is a Robinow syndrome
